# aspartate carbamoyltransferase activity

Organism: Drosophila melanogaster
Source: Gene Ontology annotations
Aspect: molecular function
Evidence codes: IBA biological aspect of ancestor; IDA direct assay; IEA electronic annotation; IMP mutant phenotype; ISS sequence or structural similarity

Catalysis of the reaction: L-aspartate + carbamoyl phosphate = N-carbamoyl-L-aspartate + H+ + phosphate.

Genes annotated directly (1):
- r (rudimentary): enables, IDA PMID:28118; IMP PMID:4218218; IMP PMID:806025; IEA; 2 more

Identifier: GO:0004070
Parent terms: is a carboxyl- or carbamoyltransferase activity
